Organism: Homo sapiens
Source: Harmonizome dataset CCLE Cell Line Gene Expression Profiles
Set type: cell line
Association: gene-cell line associations by differential expression of gene across cell lines
Measurement: gene expression by microarray

High expression (1051):
FGF19, PTPRN, CPLX2, ASIC2, DTNA, PCDHA5, LOC100506606, ICA1L, BPIFC, GPR162, RC3H1, NSF, SYT11, GDF9, LOC401317, VGF, GALNTL5, HOXB8, RUNDC3A, MAB21L4, CBLN2, SRPK3, HOXB-AS3, FAM163A, NEFM,
SLC5A7, GRIA2, CDK5R2, DNAJC27, RPH3AL, HOXB5, ADNP2, IRGQ, SKP1, PSMB6, REM2, CPT1C, ABR, IPO9, PMF1, NPLOC4, CIART, ZNF821, EFR3B, KLK15, HOXB9, BTG1, BRAP, SNAP25, GPATCH8,
NCAN, WDR26, PCNX2, NPHS1, USP30, VCF1, TMX4, DUSP12, FECH, H3-3B, RNFT2, EFNB3, MNT, BAALC, ABCC8, VWA5A, DUSP10, LNPK, ZNF10, UCN3, PRDM4, RPRD2, SYT1, ZCCHC12, SESTD1,
RCOR3, MAP3K2, SRXN1, TXNRD1, DCTN1, PLD3, NTHL1, TAF5L, SPPL3, ZZEF1, ZDHHC17, NDRG4, NUDT17, SCAMP5, MARK1, EMC10, RUNDC1, SYT4, MAPKAPK5-AS1, LOC285423, DUSP8, GRID2, RFPL3S, ANGPT2, DPP10,
LSAMP, SLC4A5, KRTAP17-1, CAMK2B, FSTL5, CFHR5, RIT2, NECAP1, CDC42, BTBD8, RGS7, JUND, LRRC4C, SYT2, LINC01963, LOC440173, KDM6B, PCSK1N, SMYD3, XKR4, KDM1B, CRYBA2, RASL10B, VAMP2, LMTK2,
RAB5B, LGALS8, APLP1, CCDC178, KCNT2, SLC25A44, ZNF281, HSD17B14, JPH3, C2orf15, RIMS2, SCG5, RAB3GAP2, NICOL1, TANC2, MAPRE3, SLC8A2, CEACAM5, POU4F1, SUSD4, DDIT3, ENPP2, KLF10, CACNA2D1, HS3ST6,
CGA, SCG3, FBLN7, TP53BP2, EXOC8, SNAP47, HOXB2, IDS, ARC, NPHS2, ATP1A3, CXCL13, NDST4, ECEL1, LOC100506274, NRXN1, STMN4, GABRG2, AMZ2P1, AOC2, SCG2, B3GALT1, CLSTN3, BICRA, FGF12,
ARID4B, CSRNP3, SUCO, LOC285819, TSPYL5, MIDEAS, NAT16, PLD2, NYAP1, MIR7-3HG, GRIK5, SBNO1, HOXB3, POU6F2, POLR2J4, CA11, ZC3H11A, CALCA, DEDD2, NAXE, GTF2A2, FAM168B, CHRM3, BRDT, ZCCHC2,
FGF14-IT1, LOC151121, SDE2, POU2F1, ARL8A, AARSD1, LIN7B, PPP2R5A, GALNT8, SPAG5-AS1, ZNF24, ASB16, TRIM67, DHX57, ZFP37, ZNF669, SEC61A2, ATP6V0A1, HMGB3, SLCO1A2, ASB15, CALY, SV2A, CAMKK1, LOC100131655,
TATDN3, MAFG, MLXIP, MAPRE2, HDAC5, KIAA0232, ASIC3, CREB5, SERPINB8, RHOB, SLC25A14, MFSD11, KCNH3, FBXO21, GOLGA2P5, TMEM35A, TP53INP2, AKT3, LOC100128840, PER1, FAM13A, KANSL2, VPS45, NEFL, DLL3,
ZNF34, TSPYL2, GPAT4, RNF139, CPLX1, KIF1A, ONECUT2, MORN2, ULK1, MFSD6, SERPINI1, ARF1, TUSC3, HECTD4, FLJ21369, TMEM270, COX6C, HS3ST2, ROM1, SLC35B1, FRRS1L, SVOP, KLK4, RPRM, ADAMTS20,
STAC3, SERGEF, FOXC1, LINC02210, FHOD3, SPATA6L, SP140L, UBXN4, TUBB3, SYP, RO60, PSME4, NEBL, PSEN2, CSNK1D, RPS6KC1, GGNBP2, OCRL, PROX1-AS1, ATP6AP1, YPEL5, PITPNC1, SYT5, FBXO11, AP3B2,
CSRNP1, FGF14, GALNT13, SLC26A11, ACTN2, KCNJ2-AS1, SRRM5, ST18, SEZ6L2, HOXD9, NDUFAF5, ABCA3, RAB39A, MT3, NTNG2, NCOA1, PI4KB, NR0B1, FBXL14, ZFHX3, SHC2, GABARAPL1, KLF11, CHGB, CNTN1,
PRORSD1P, ZNF746, PCDH9, GRM5, ENAH, CACNB3, RNF19A, KLK2, CSMD3, CLDN5, RFPL3, MAP2, DDX5, MAP9, MPP2, PPM1B, STXBP5L, THUMPD2, TBK1, SCRN3, PRUNE1, RNF10, GUCY1B2, SPATA2, FHDC1,
SYT17, SPATA17, NUFIP2, PAFAH1B2, ZNF579, ADIPOR1, FBXO15, TTC19, MIR22HG, JPT1, SNRPE, DCLK1, SMG7, PCDHAC1, BAZ2A, C20orf203, AOC3, SPTB, ATCAY, PAQR6, TRIB1, HOXD10, GNG3, TMEM196, KCNF1,
RFPL1S, DUSP26, ZBTB20, CNTN4, DCLK2, TMEM59L, SPCS2, ZNF467, PIGC, NEFH, ABCB1, MED13, KIF25, TIPARP-AS1, KCNJ3, TMEM147, HGC6.3, DCUN1D5, RASSF5, CSTL1, KIF3C, MIA3, DEDD, HCN3, TIPRL,
BLTP3B, PER2, LOC400794, FAM20B, DCTN2, SOX11, DCLRE1A, CCSER2, CGREF1, CD99L2, TMCO1, SYT13, ZNF414, MGST3, KCNA4, CA4, CALCB, LHFPL5, ZNF766, CCNP, MLLT11, UBE2T, PDE4C, SGCZ, PRRC2C,
DGKB, C2orf81, CNGB3, CEP95, SPMIP6, ATXN7L1, NXPH4, SCN1A, SULT4A1, PPP1CB, LOH12CR2, PRMT8, SLC67A2, ZNF652, CLTC, EIF1, TMEM120B, GABARAP, DUSP28, DGKG, DARS2, RGS11, LOC100129550, CACNA1D, HSPA6,
HSPB8, UBL3, REX1BD, USP38, MPP3, YPEL4, RSKR, RIMBP2, PCDHAC2, MEIOC, SI, HMGCLL1, KHDRBS2, KCND2, ZNF596, SRCIN1, GAP43, MAPK8IP2, UBC, LOC728613, GAK, RABIF, COL9A1, DOK6, LOC728819,
CNST, EPC1, AACS, TLK2, MAP3K12, LPCAT1, KCNC2, XPR1, VEZF1, DTX3, TAS2R8, NEB, TAS2R14, CEP112, TMEM59, ANK2, CRTC2, HOXB4, KCTD3, MAD1L1, ANAPC11, ETV3, KLC1, LSAMP-AS1, TFAP2D,
SCN7A, CAMSAP2, GABRR1, WAC, ELF2, CFAP36, GOLM1, CADM2, SKAP1, GPRASP1, IFRD1, DDC, GAA, INO80D, TBX10, STMN2, DMKN, ASB8, COG2, IRF2BP2, WDR37, LRRC37B, LCLAT1, FEV, ENO2,
KIF5C, BCL9, C12orf56, CLVS1, RBM11, HGF, LOC100506929, OTP, KCNB2, EPHA8, LOC145837, AMN1, SNX11, CIRSR, YPEL2, YOD1, ACTA1, MXD1, CPEB4, HOXD8, DRC8, LYRM9, CERK, YWHAZ, MARCHF9,
PPFIA2, LOC100270804, PGAP1, PIP4K2C, TRAPPC9, PPP1R15A, GABRG3, ADARB2, ERO1B, TUBA1A, RNF38, RAB2A, BSDC1, CHFR, ADI1, AMER3, KLHL41, GABRB3, USP22, BAALC-AS2, CCDC148, FRS2, GABRB2, SLC18A1, SLC10A2,
COL25A1, VMO1, SPATA20, ITGAE, BMPR1B, CDH19, RAB11FIP1, PIGS, PLEKHM1, RUNDC3B, FOXJ2, YBX2, VPS37D, LIM2, MYT1, LAMTOR2, MINDY3, ENY2, SV2B, CCNT2, RBM20, NKAIN2, MTMR7, TERF1, HOXD11,
GUCY1A1, FAM222B, SPRING1, TMCC2, IER3IP1, DRC12, ERLEC1, NEDD4L, FN3KRP, GUCY1B1, SPHKAP, PNPLA8, CA10, WDR7, CLTC-IT1, ERBB4, CDNF, TIGD1, TTC32, SEC11C, ASXL3, ACSL6, SDHC, SST, KLK3,
PRCC, COX20, SCIN, LOC100506974, TAS2R9, DNAJC12, CLU, FEM1B, SCN8A, CD8A, SLC45A4, SP2, SPRY3, TAS2R10, GSE1, LOC643201, CORO6, STAT3, GPX2, KRAS, IKZF4, ACBD6, KLHDC9, TMTC1, CDH7,
DIRC1, LOC100506469, PPFIA3, SCN3A, OR51E2, LOC643072, XCL1, TOR1AIP1, KLHL20, TRMT61B, DNTTIP2, KIF26B, LOC100130705, RPRD1A, ASTN1, MAP1LC3B, CLIP3, BCAT2, TBCB, WDR72, PELI2, DNAH14, CDH18, CABYR, MDH1B,
CRHBP, GABARAPL2, PPP2R5B, GRM8, KLF9, LRBA, RAPGEF4, GPRIN1, KANSL1, RTBDN, ZNF664, GRP, CNTNAP5, PEX5L, RBM34, GSR, SLC26A10P, COP1, CASTOR3P, KCNK9, RNF103, MARCHF11, PPP1R1C, NECAB2, KCTD2,
ZNF331, TSHZ1, NCALD, THBS3, NSG2, GPR83, ELAPOR2, IARS2, ITIH4, KSR2, DERL2, SDF2, PON3, RFPL1, MIR29C, TNR, TMEM63C, WRN, CTIF, RBM39, NBEA, TMEM9, GOLT1A, EMC6, SNAP91,
SFSWAP, CELF4, NDUFS2, NRSN2, OS9, FAM81B, FAM3B, LIG1, UQCRB, UBE2N, RHBDD2, THAP4, CES4A, SARAF, TREML3P, DHRS2, ATF3, ADGRL3, RAMP2, DCAF12L2, MAPK10, IPCEF1, TGM3, ENSA, CPS1,
FBXO28, ELAVL3, MOV10L1, SPAST, ZNF212, LONRF2, MIR9-1HG, DSTYK, SLC35G2, NALF1, ATP6V0E2, ADGRV1, ZBTB10, SLC7A14, LOC440028, RGS9BP, SCNN1B, CPE, PARM1, SLC4A8, RPAIN, SETBP1, CCDC50, PPP1R12B, VN1R1,
GDAP1, KLF6, FRY-AS1, MAPK8IP1, NES, DEUP1, WNK2, HAUS3, KLK1, NKX2-1-AS1, HEPACAM2, LINC00487, C2CD3, RAI2, RFLNB, SLC6A3, DRP2, SLC38A1, ZBTB21, PCDHA9, GNGT1, CIC, HELZ, HID1, YY1AP1,
LOC100128288, SNCB, SLITRK3, DHX40, ASPDH, RAB9B, JPH4, MINDY1, ZBTB43, GUSBP5, LCOR, RAB3A, MSRB2, NKAIN1, MOAP1, PTPRN2, KIFAP3, CDK5R1, TIPARP, OTUD1, SCAMP1, REEP1, SARNP, CTNNA2, SSR4,
CXXC4, ACADVL, PPARGC1A, ZBTB7C, SNCG, SLC32A1, R3HCC1, POLR3GL, RAB3IP, PIM3, SIAH3, FMN2, PTGR3, CERS5, GNRH1, RHOU, RPGRIP1, ENAM, LOC283070, CELF3, ARFGEF3, UNC80, DNAJC14, DCDC1, HOXB7,
PCDH17, ADAM1A, AZIN1, CHGA, PAX4, NOL4, ZNF26, MIAT, MADCAM1, ATG4A, ZFPM2, ROBO1, CIMIP2C, MYT1L, GRK4, RSRC2, MIR4500HG, DSCAM, PKIA, SUPT6H, GLDN, PLCB1, SPRED2, USP21, GLOD4,
S100Z, CLCN4, GSK3B, RNF122, DGKE, NDUFB8, DBIL5P, PPM1E, NMNAT2, NEURL4, SGSM1, CLTCL1, RBM24, WDR62, ICA1, ZNF396, DNER, PRKAR1A, PPTC7, CWC25, UBE2Q1, EOLA2, ATG9B, ZNF805, FRAS1,
GPM6A, KIDINS220, KCNK3, ST8SIA3, LOC100507530, TMEM198B, PCDHB9, TUBB2A, ATG4D, PCGF2, TMPRSS6, ALKBH6, UNK, LRRC66, NSD3, PGPEP1, CHADL, ISCA1, TMEM151B, CDKN2D, TBC1D17, CFAP210, SLC39A6, RAPGEF2, RBM8A,
MAGEE2, SEPTIN3, GPR3, CYLD, KLHL15, ARHGEF11, GOLGA7, SYNGR4, PTPN11, GCH1, TOMM40L, DCAF5, FAM209A, AQP8, LOC148709, LYSMD1, DELEC1, ZNF516, EFNA3, PMCH, TCP11L2, CRY2, RND2, FBXW7, PRPSAP2,
PTP4A3, TOMM20, FLVCR1, ACTR6, SPAG6, DYRK2, MPL, HIP1R, PLEKHB1, CPA2, STRN, POLR2A, HUS1B, ABCB6, PLEKHM3, ZBTB39, PRDM14, PCBP3, ZNF18, LAMB4, PHF2, CLN8, POU4F2, STIM2, GDI1,
KLHL42, VCPIP1, SLC6A13, MSL1, CCNL1, SGIP1, PPP2R1A, VPS29, ZNF675, PAM, MS4A8, APOA2, LY6G5B, COL22A1, SYN1, LOC283731, TRH, ACBD3, SPOCK3, ABL2, CDH12, SAP130, TYW5, RALYL, PELI1,
SLC44A5, GSK3A, DMRTA1, ZNF827, IGSF21, LGSN, RGS12, LRRN3, ZNF407, DLGAP2, ZNF507, PHTF2, CRIPAK, OAZ2, BUD23, USP2, CREM, KCNH7, AGXT, CDH26, DHRS11, GABRA1, CAMK1D, FUT1, FLJ22184,
NBR1, GRIN2C, KMT2E, SNIP1, LRRC10B, MADD, KLK12, CWF19L1, SYCE3, YAF2, FAM193A, PSMD11, USP8, SCYL2, RET, ILDR2, KDM5B, PLEKHH2, RNF183, JAKMIP3, GNG4, MATCAP1, AKR1C1, KCNJ6, UBAP2L,
GGT7

Low expression (839):
DCPH1, EIF3M, MAT2B, MFAP1, MUS81, TFB1M, NOC3L, METTL3, CEPT1, EXOSC3, TTC9C, COLGALT1, BET1, PNRC2, OXNAD1, UPF3B, TRNT1, THAP6, NPC1, SNX5, MED18, TMA16, CENPQ, SACM1L, RER1,
THG1L, HERC4, KATNBL1, LYAR, GPANK1, NUMB, CPOX, GIN1, RPL14, OMA1, KYAT3, PPAN, SNX1, ZNF200, AFG2B, TRMT13, FBXO42, CEP43, WDR5B, ZNF780A, RRP9, TP53RK, NUP43, BANP, THOC1,
SURF6, PUS1, LARS2, CSTF3, RMND1, TAMM41, MRPS22, LRP5L, NECAP2, DNAJC21, KLHL21, H4C6, CSTF2, TBP, ZNF691, ATG4C, NADK2, PHRF1, MED28, IRF2, GTF2H1, SHQ1, WDR89, CHORDC1, FBXL4,
POC1B, PEX3, RCC1, RPS14, CEP83, FCF1, PARS2, FANCE, MRPL52, GATD1, PRPF38B, RPE, SUCLG2, CHCHD4, NIP7, ZNF2, RPL5, RPL11, MTFP1, VTA1, G3BP1, ZNF217, TEX10, RPL4, QARS,
KTN1, C14orf119, MAML1, GLMN, MRPL16, AMMECR1, KLHL34, ALG13, BMP2K, MITD1, RPL13, POLG, ZNF830, TNFAIP8, MBNL1, DFFA, AURKAIP1, FBXW9, PIGQ, PFKFB3, SOX7, MOSPD2, MRPS18A, C2orf42, PITPNM2,
DDX17, TSEN2, SNRPD3, WDR36, APEX2, NHEJ1, DNAJC16, BYSL, PDCD7, RBM4B, FPGS, MED8, MRPS10, CCDC61, RPL31, RACK1, APEH, BAZ1A, ATP13A2, PIGV, PEX12, CAPZB, POLH, C1orf174, MTO1,
AASDH, NOB1, SCUBE1, ACAA1, LIAS, PGLS, MED7, BTBD7, MRPL18, RAB23, EDRF1, DNAAF5, SLC35A5, PALS1, TIMM8A, CSNK2B, CEP44, PMS1, MKRN2, KATNA1, RFT1, C6orf120, OGG1, RARS1, TPT1,
TRIP11, ARSK, POLR1E, COA4, MESD, TYW3, TBCCD1, OTULIN, TRIM56, QSER1, TSLIG2, RPL23, SKI, EHD1, ERCC6, RPUSD4, RPGRIP1L, LENG1, HPS5, RTL10, TM2D3, MYL7, DUSP7, ATP1B3, PANK4,
HK2, UMPS, TMEM123, PSMA4, SUGT1, FADD, CCNH, NXT2, RCOR1, LSM11, PLOD1, EHMT1, SNAPC1, FBXO22, SLC35F5, MLEC, EIF3G, CRTAP, MAN2A1, MTERF3, GINS3, RAB9A, MOCS3, MYH6, ZCCHC9,
NTMT1, PGM2, PTCD2, AMD1, SNUPN, ABHD6, ETFA, ERMARD, RPS3, WDR4, MCTS1, PWWP2A, EYA2, MTHFD1, NHERF1, JAGN1, MRPS25, PPIL1, CEP104, KPNA4, NKX2-3, TMEM186, BTF3, CASP7, PDCD6IP,
ZRANB2, BPESC1, ZNF561, CTH, ZMYND19, GART, EDF1, NGLY1, TRPC5, XYLT2, MOB1A, ENO1, ZDHHC6, CCDC12, VAV2, CDKN1B, RBM7, NXNL2, PIK3R4, ADPRS, NEK4, NAPEPLD, UBP1, UFSP2, USE1,
SNAP23, PANK1, MSMO1, RPLP2, MRPL3, MGME1, CCDC51, CDR2, NXPE1, PDCD2, DVL1, DESI1, METTL6, DCAF4, ICAM3, IL12A, GLT8D1, NMNAT1, SHISA5, TMEM250, IWS1, LOC100505635, RILPL2, ZNF57, CHAMP1,
USO1, CARM1, HSPH1, A2M, CMC1, NCK1, SRM, PLEKHG7, MYH11, SNORD104, REXO4, WDR75, FIRRM, SNHG12, INTS11, SLC71A2, PNPLA5, RPF2, KEAP1, ARHGEF18, MTRF1, RSRP1, GAPVD1, SEC13, ACTR8,
CDCA3, DAP, TMEM234, LOC148413, GPN2, CCL26, CLRN1-AS1, COPB2, NSUN5P1, RPL22, EARS2, NR2E1, METTL15, ALG6, CASP8, BRIX1, KDM8, GPR78, TPST2, S100A11, RAB40A, C16orf46, FAM194C, MRPL46, ZKSCAN4,
YARS2, MSL3, RAB8A, HNRNPF, TRMT112, TELO2, TRMU, CSKMT, GPALPP1, JRKL, SPATC1L, SLC7A6OS, STYX, SNHG3, MRPL20, RPUSD2, NBN, RPL35A, MTHFD1L, RRP1, TMEM69, SRSF7, HEATR5A, NANS, VPS13D,
PPRC1, VGLL4, POLR1HASP, DRD4, ZBTB40, SLC25A6, ABCD4, SLC39A14, DALRD3, RABEPK, TMX1, DNAJC24, KRI1, SEPSECS, TBL1Y, RPAP2, MIR1915HG, ZBTB11, DNAJB1, PSMG4, PGBD4, DHDDS, CETN3, SNHG5, EIF2A,
CCDC86, PLEKHF1, SZRD1, WBP1L, NADK, EDNRB, AKAP13, MRPL17, FKBP1A, SHPRH, TMCO4, MICA, WRAP73, TMEM243, ZNF589, RPL36, MAP4K5, NCLN, ORC2, LTV1, NEIL3, TWIST2, DELE1, GTF2E1, IGBP1,
SLC25A40, THEM4, VTI1B, TAF1D, TMCO6, NME6, CPTP, DNAJC13, GNAT2, RNASEL, PITPNB, MAT2A, RLIG1, MRNIP, TMEM138, FER1L5, CTDSP1, SFT2D1, HYAL2, OXSM, BICD2, SLC30A2, WDR3, NOL9, NCKIPSD,
UBR2, TYMS, TGIF2, NUDC, ZC3HAV1, PSMB1, CCNF, DET1, GNB1L, REC114, DNAJA3, CASP9, KIF19, SEC23IP, CDC20, GCAT, IMPDH2, NPM1, CCDC198, ASTE1, LY6E, D2HGDH, PCID2, FAM114A2, MYL12A,
CMPK1, RSRC1, TNIP1, EIF3I, MIIP, CFAP97, GNG5, RAD54L, NSUN2, SH3KBP1, SF3B5, AHSA1, SACK1C, SEBOX, LUZP1, ZNF485, ATG7, IL4I1, C5orf34, TRMT2A, GOLIM4, NXN, SEC23A, ARHGAP6, TIMM8B,
TCFL5, OR8B2, TCF12, RUFY1, MUL1, MPG, MAPKAP1, RRP7A, CCNB1, NIFK, PSMB8, ORC5, SP100, PARK7, TAP2, FRA10AC1, ANP32B, IPO7, B3GLCT, FGFBP2, SKA3, IFRD2, DNAJB12, RRP1B, FARSA,
MLLT1, SLC35C1, MOSMO, TRIM21, RTRAF, MSANTD2, INTS13, CTPS1, DUSP11, CMTR2, NDUFS8, APPL1, FYCO1, C11orf68, SNTB2, MTMR14, TMEM223, PACSIN2, H4C8, PANK2, CBR1, NUDT22, BCKDK, GRIA3, TMEM126A,
CCT5, SOCS1, ICMT, GTPBP6, CCNG1, IGFBP1, GSTCD, ZNF696, USP48, KNOP1, PALB2, CLN5, ZBED8L, ARL8B, CXorf65, ZNF558, CTNNB1, STK24, B3GALT6, ARLN, DHX16, OSBPL3, TMEM165, SENP8, PFKL,
EXOSC4, NPAT, S100A10, NDE1, PEX14, SIAH2, HPS1, LOC285593, SAC3D1, EXOSC10, UTP6, VCL, ZC3H10, MFGE8, USP28, PRPS2, DRG1, TPCN2, USP46, RAD1, LZTS2, STX7, PAK1IP1, STARD5, CDAN1,
C16orf82, ZBTB48, RPL3, GPAM, PSMG1, CYB561A3, PARP3, MLYCD, CEP57, CYLC1, CDYL, ATP8B3, CHSY1, SQOR, MOB3A, ZDHHC16, JMJD7, P2RY1, NPHP3, GNL3, HEMK2, NOL7, FAM9A, KIAA2013, LOC286437,
DCTD, LSM6, NHSL1, MAP3K11, TGDS, MBLAC2, HTRA2, RIGI, TBC1D5, TRMT5, TOB2, TWNK, HDDC2, HELQ, GOPC, WWC2, MCUB, MVB12A, NKIRAS1, ITPRIP, MIOS, PCMT1, DLEU2, ADPGK, ACO1,
MACIR, DDX20, MICB, MRPL39, ARF4, CRYZ, CAT, LIMD1, ZFP36L1, PDE12, NUP98, NOM1, TTC33, LZIC, PACSIN3, SIRT5, AHNAK, SMYD4, RASSF3, TTC1, MIMS1, PADI3, FHOD1, CDK2AP2, RSU1,
LNPEP, SGF29, INPP5B, REPS1, SNHG10, MTHFSD, KRT32, ACAD9, ZNF625, NSMCE1, TRMT44, ZNF544, OTC, COL13A1, CDC16, PLS3, CSN1S1, CEP19, OGFR, CNOT10, VIM, SLC4A7, ABCB7, DPY19L1, DAGLB,
PSMD6, MTRR, TSPAN14, MPHOSPH6, GOSR2, NT5C1B, PGGT1B, PEX10, SNRNP48, ONECUT3, G2E3, ADAM21, MIB2, TRIM5, EIF3D, THOC7, HMMR, TRMT61A, UBAC2, NSUN5, MXD3, USP4, YBX3, ZSCAN26, ZNF83,
MPHOSPH8, DYNLL1, ARHGEF1, TRMT1L, MRPL50, CFDP1, L3HYPDH, METTL17, HELLS, RABL6, ZNF143, CC2D1B, POLR1H, DLGAP5, MRPL11, ALAS2, TAF8, CDKL1, OSBPL11, ANXA4, SMAD3, NUPR1, PI4K2B, TRMT1, RMDN3,
WNT6, ZCCHC13, CCDC18, C9orf85, USP25, SLC25A37, WDR11, ZDHHC3, ANKRD13C-DT, ZNF189, UTP11, CAP1, MMACHC, SLC25A33, IKBIP, ZBED8, RSPO3, CD58, ACTL6A, VIPAS39, PIBF1, KIF18A, EDEM1, FAM174C, DMXL1,
MAP4, TRAF7, RRS1, MIGA2, LILRA2, NPBWR2, MAP3K6, DTD2, METTL1, GNPNAT1, PLPBP, STT3A, SYF2, MGAT1, ZNF248, UTP25, PPP1CA, NOTCH2, DPF2, PUDP, IMP3, MUC17, CLTA, KAAG1, NGDN,
POLR3D, LOC90784, EXOSC2, EQTN, TNS3, CNIH1, SERINC5, ENPP7, LOC643085, LOC100506272, NDST2, ZNF621, BFAR, GNAI2, UTRN, PWP2, ANXA1, MAPKAPK3, RAD51B, UBIAD1, ASCC1, MAP3K4, FCAMR, KRT3, MPST,
GEMIN5, ZC3H14, MORC2, EFNA4, RNF8, TIMM10, TMEM35B, CCS, AIP, LMLN, CCNO, SS18L2, EEF1D, NEK1

Gene set: NCIH1385
disease: squamous cell neuro- endocrine carcinoma (lung primary) (Cell Line Ontology, CLO_0007991)
